HOGA1 (Homo sapiens): relations recorded in curated interaction databases

HOGA1 interacts with ABHD11 (BioGRID) [PMID 27499296]; ADCK5 (BioGRID) [PMID 27499296]; AKR7A3 (BioGRID) [PMID 33961781]; BTBD1 (BioGRID) [PMID 33961781]; BTBD2 (BioGRID) [PMID 33961781]; C1QBP (BioGRID) [PMID 27499296]; CIMAP1A (IntAct/BioGRID) [PMID 32296183]; COPS6 (BioGRID) [PMID 33961781]; COPS7B (BioGRID) [PMID 33961781]; COPS8 (BioGRID) [PMID 33961781]; COQ2 (BioGRID) [PMID 27499296]; CTCF (BioGRID) [PMID 20404925]; DBT (BioGRID) [PMID 33961781]; DVL2 (BioGRID) [PMID 34299191]; ECH1 (BioGRID) [PMID 27499296]; FNDC11 (BioGRID) [PMID 33961781]; HLA-A (BioGRID) [PMID 9586631]; ITLN2 (BioGRID) [PMID 33961781]; KLHL36 (BioGRID) [PMID 33961781]; LRRK2 (IntAct) [PMID 24947832]; LYRM4 (BioGRID) [PMID 27499296]; LYRM7 (BioGRID) [PMID 26186194]; MESD (IntAct/BioGRID) [PMID 30021884]; NCOA6 (BioGRID) [PMID 10866662]; NIT1 (BioGRID) [PMID 27499296].
HOGA1 interacts with RCC1L (BioGRID) [PMID 27499296]; SPRYD4 (BioGRID) [PMID 27499296]; TAF1B (BioGRID) [PMID 12511607]; USP47 (IntAct/BioGRID) [PMID 26186194, 28514442, 33961781].